Organism: Homo sapiens
Source: ChIP-Atlas target genes
Method: ChIP-seq peaks within 5 kb of the transcription start site, averaged over public experiments; at most 1,000 genes are listed

Genes ranked by mean peak score (1000):
UBE3C, FRG2C, CDKN1A, MTRNR2L1, SH3GL1, CHAF1A, DUX4, KIFC3, DISC1, GTPBP6, GNA13, CD55, AMD1, CDK19, MX1, CHIC2, LAMP1, TNIP1, CHAMP1, SMARCA4, FAM124A, XYLB, SIAH2, TPP2, SFR1,
PHIP, TBXAS1, HIPK2, TM2D2, ADAM9, FRG2, RBFOX2, EIF4H, RRAGD, ASH1L, ZNF787, RALGDS, CABLES2, NR4A1, TFDP1, GSN, MATR3, DAZAP1, DOT1L, TAF7, EED, IFIT5, AATF, SCAMP4, ADAT3,
ZC3H7A, SRCIN1, AP1S2, PRKCE, ZBTB25, ZBTB1, CAPRIN1, SMURF1, ATXN7L3, BSG, PLEKHF2, PARD6B, ZNF524, FIZ1, LAP3, SLC8A1, ATRN, ATP11A, WNT10B, AMOTL1, NFIX, SPTBN4, ASXL2, TACC1, FOXP1,
EVL, ALDH3B1, ATP2B1, ABI2, ZNF547, TRAPPC2B, UGCG, ZNF652, BLOC1S4, COPG2, TANC2, RAB6A, ZNF595, WDR87, SIPA1L3, NR4A3, TMEM106C, LYPLA1, ZBTB2, ANP32E, LEPROTL1, IL10RA, ZNF865, SPN, PATZ1,
ZBTB7A, PLEC, PIK3CB, NBEAL2, RNFT1, ATG9A, ANKZF1, DGLUCY, KAT6B, DIPK2A, NEK6, LSM11, UQCR11, UNC93B1, AP2A2, C2CD5, PRR5, TDG, PTX3, NKIRAS1, OPRL1, LKAAEAR1, FZR1, BAG3, CCDC12,
ZFAND6, RPS6KA5, NR1D2, KLHL23, EIF4A3, CMIP, NFKB1, KHSRP, LSM14B, SLC5A3, MRPS6, MGLL, CHST10, SNX12, G3BP1, SH2D6, RCC1, TNRC6B, PELI3, MEF2C, ECE1, ABHD17A, LRFN1, IGFBP4, COP1,
NGLY1, SMAD2, LRFN4, CAPG, FOXO3, COXFA4L2, MRFAP1, GATAD2A, OXSM, JADE1, TIPARP, OTUD1, FOSB, JAK1, POU2F1, MAP4, BCL7B, INTS13, GET4, FGFR1OP2, ZSWIM8, CHCHD1, EID1, FKBP5, VGLL4,
SERPIND1, TOP6BL, UBXN10, PLA2G2C, EFHD2, MAP3K2, RNASET2, CBX7, CRTC3, FOXN3, ANKRD31, HIP1, IGF1R, CNOT6L, RAVER2, SCAMP5, SERTAD2, PPRC1, YBX1, LIN28A, PPARGC1A, IKZF2, MTCH2, TMCC1, HMGA1,
LMNA, PTP4A3, NUCKS1, LYPLAL1, SELENON, CDON, ADGRE5, DYRK2, FGF7, PTAR1, CCDC92, MAN1C1, CTIF, HM13, NCOA6, GOLGA1, ARHGAP32, RBM17, ZNF84, COX20, TXN, MTRNR2L2, MSH3, DHFR, KIF1C,
INCA1, IQSEC3, LARP1, BTBD1, YEATS2, MYB, KCTD15, VOPP1, JUND, PDS5B, EXOC6, MAPK6, BAHCC1, SLK, CCNI, ZBTB12, EHMT2, C2, MIER1, ADCY3, TMEFF1, CMTM3, RAB20, PCIF1, ACVR1B,
FFAR2, TCF3, SLC17A7, CSNK1G2, DEK, GGA1, MLLT10, RETREG1, CBX2, NPAS4, NF2, KIRREL1, BMI1, STK40, RGS19, KLF10, GSE1, NACC2, SEPTIN5, MTMR11, PWWP2B, ZNF664-RFLNA, ZNF664, PPARA, LCOR,
PDXK, LMNB1, HIC2, STK24, MTRNR2L8, TGFB1I1, PREP, PTPN14, DIXDC1, RPS6KA1, NELFCD, TBL2, LYL1, SHLD2, GLUD1, EPB41, QTGAL, CUTC, COX15, DTNB, TUT4, TCTA, RHOA, RCC2, PHC2,
COMMD3-BMI1, COMMD3, ATXN7L1, KCTD14, MYCBP2, ADAM10, PTCH1, MACIR, CRTC1, FBXL22, DNAI4, LIMS1, UHRF1, ZNF366, ROCK2, PCGF5, TMEM170B, GNAQ, FUNDC2, F8, TRIB1, GRHL1, SORBS1, TRIB2, RND1,
SLX4, SCRT2, HMGB1, CD83, RAB11FIP3, ANKRD10, TNFRSF12A, THOC6, HCFC1R1, CLDN6, ALOX5AP, CIC, FBXO42, DERL1, ARHGAP5, ERMAP, STRN4, FKRP, CDYL2, NSD1, ICA1L, S100A2, BSN, PRR19, PAFAH1B3,
FADS2, SYBU, TEAD1, RHBDD1, MAPK8, NEK3, GTF2I, MXRA7, ERCC1, LGALSL, TBL1X, SSH1, PPP4R1, ENOX1, UBE2Q1, RNF167, CYB5R4, PER3, PRR7, D2HGDH, HIBADH, TMEM182, SLC67A2, FUT7, LINC02908,
ABCA2, CPSF4L, SPRED2, TMEM268, NUDT3, FCHSD2, TFAP4, USP4, AGRN, SRSF6, CHUK, SOX13, SEC14L1, PPP6R2, ROCK1, H3-3A, SRSF1, BANP, ERF, SMAP2, PHRF1, PTBP1, NIT2, IRS1, DHX15,
TNS2, PDIK1L, ZBTB14, POGZ, CCDC88A, SLC25A11, SENP8, MYO9A, LSP1, FAM117B, GATA2, NOS1AP, CTNNA1, B3GALNT2, F2R, CYRIB, NBPF1, DOC2A, SRPK2, AGAP11, ADIRF, MBD3, URGCP, RFX2, TXLNA,
DLX4, OGFR, FXN, SAP30, MEX3B, ZNF217, PRMT1, HNRNPU, FBXO11, PFN1, JUN, MACC1, ZP3, POLA2, INTS6, TRIM33, ZNF529, PPP2R5A, SCAF1, RRAS, MYCL, FHL1, PTOV1, ADAMTSL4, PXN,
NFE2, ZAR1L, BRCA2, ING1, RUNX3, VEZF1, VAV2, ZNF746, PIGF, CRIPT, ZNF382, HECTD2, PKD1L2, MISP3, EPHB2, FSTL3, EPN1, SSRP1, P2RX3, IFITM3, TRAPPC3, PLAU, MAP7D1, STAU2, IMMP2L,
GIT2, ANKRD13A, ZNF76, URGCP-MRPS24, CAMTA1, STAT6, SMARCB1, DLGAP4, C8orf58, TRIM55, DGKD, TBL1XR1, AP5Z1, CDYL, GGT7, ACSS2, TXLNB, PIGX, CEP19, LFNG, LATS1, CAPZA2, SLC39A3, CDC37, FRAT1,
UBE2V1, GPR68, SAP130, MINDY2, CUX1, MED26, EBF4, HDAC7, HERC1, DNAJC5, ANKRD44, PHYKPL, RDH11, PIP5K1A, MUS81, CFL1, BTBD3, PTPRA, LRRC37A3, VKORC1L1, SAA1, TMTC4, CD47, DOCK3, REL,
ZDHHC9, CA11, FLRT2, KDM4B, BRD2, DVL1, KDM2A, MAD2L1BP, GTPBP2, COG1, RARA, YJU2B, ABL1, CERS2, MAZ, MPHOSPH6, CHGB, USP32, ARHGEF1, AMIGO1, KIAA0232, HDAC11, DGKH, HELZ, SEPTIN3,
SEC62, RAB33A, NCKIPSD, ZNF219, GEMIN4, ANKRD9, GALNT10, SOCS3, PHACTR2, PDE3A, ZNF367, MIER2, TRAPPC5, MCEMP1, CCN2, GTF2IRD2B, DNMT3A, RAB3A, MSL3, PTPRF, YWHAG, POGLUT3, KDELR2, ENO3, WDR45B,
POLG, MIDEAS, TMEM266, TLR10, SMC3, GSG1, LATS2, CDT1, TMEM170A, ABR, POM121, NFKBIA, TSGA10, C2orf15, RAB3D, ETV4, TSC22D1, SPAG9, ILF3, MEIS2, TP53BP2, SYNGR4, CRYM, DLGAP3, BID,
TSPAN15, PRKAG2, DCAKD, ZNF484, EBAG9, GGACT, CD164, TSNAXIP1, RANBP10, OGDHL, TNRC18, LOC100129484, DUSP16, ABCA5, ZNF106, GPAT3, ITGB1, BPI, GNB1, FAM53C, COL23A1, CDC25C, SPACA6, ST8SIA1, LRRC75A,
PACS2, BRF1, WDPCP, MDH1, RFFL, EML4, SFTPC, ZDHHC17, TPT1, TMOD1, B4GALT5, ITPKC, IFT81, COQ8B, RBM19, FHIP2B, RHOU, PTP4A1, PDIA6, TLE3, HROB, SEL1L, JARID2, IRF2BP2, CHD1,
HTR5A, SOX12, MLLT1, PKN1, C7orf25, CARD10, SNAP25, KRABD3, SYPL1, NR2F6, R3HDM4, SAFB2, SAFB, ZNF318, WAC, SUV39H1, OMA1, DAB1, SMURF2, PRKACA, NUFIP2, ALDH3A1, TLK2, AHCTF1, FBXL4,
TTC7B, NDUFAF6, HILPDA, NAA60, HPGD, ACVR1, SPINDOC, RNF144A, BACH1, CPNE2, ZFHX3, GRB10, ZMYND15, FOSL2, CXCL16, PTPN6, SLC12A9, EPHB4, SREBF2, METRNL, ARID2, DAGLB, GNAS, ZZZ3, UBA2,
LIMK1, SLC39A13, YRDC, C1orf122, LTBP4, APOBEC3B, CEP170B, RCAN3, ATP6V0D1, AGRP, KIFBP, TLK1, NUDT5, CDC123, SIAH1, NCOA2, C1orf56, FOCAD, MSI2, RAN, NSMCE1, CHD9, ZNHIT3, VAPB, VEGFA,
STAT5B, ARHGAP35, ECH1, BAIAP2, C14orf93, MTHFR, ERMN, FTL, ADGRL1, ROM1, KMT2C, EML3, PCBP1, CDC14A, NPC1, HBEGF, LUC7L2, DYRK1A, HIKESHI, TIGD3, MORF4L2, PDE8B, CCDC200, ZNF148, PNPLA8,
TBC1D16, CCDC40, MYO1C, SEPTIN9, MATCAP1, BMAL1, SMYD2, KRAS, TBC1D4, SOCS5, KCNN4, CSK, MAK16, LTBR, SLC35E2A, ELOVL6, DMXL2, BRD10, PGAM1, NOP53, RFX1, CERS6, UPK3A, PRCC, SOHLH1,
KCNT1, APLP2, RTBDN, MAST1, KIAA0319, BMP1, MPRIP, MGRN1, SMARCD3, DNAJB2, SIN3A, CADM4, TFAP2E, TEX264, PDK1, SMCHD1, SKIL, NFIL3, SPPL2A, CDC73, YPEL3, TBX6, GLI4, ELMO1, CPXM1,
KLHL5, SVBP, CHD6, BMPR1A, SAMD4B, MBD6, DDIT3, CYP19A1, KBTBD11, UBE2H, ECPAS, METRN, PRDM11, HMOX1, SF1, NAA38, HIVEP1, DNMT3B, CTSB, GTF2H4, UPP1, FAM107B, ZHX1-C8orf76, ZHX1, TSKS,
BCL6, AP2A1, RILPL1, ETV5, SPTSSA, PRKAB1, ME3, NAGPA, FBXO46, TMEM219, HAO1, GCNT2, DNAJC14, NUBP1, LMO2, IFITM1, CARD19, HNRNPL, ELK4, TOX2, PTPN21, CNTRL, LAMC1, POLR2J3, PHC1,
DUSP14, SYNRG, RIMKLB, NADK, ZBTB20, GRAMD1B, PLD3, ENO1, CNOT3, RBBP7, NFE2L2, IRF2, MSRA, RELT, RPRD2, ELK3, PTTG1IP, GCNT4, APOLD1, ZNF511, TUBGCP2, HMGN2, CAMKK2, GIP, BNIP3L,
TXNRD1, USP48, CHD3, CCSER2, SKA2, PRR11, PARP8, RASSF1, OTUD7A, ITGA5, DAPK3, TIMM21, MYH9, FBXO15, LRIG1, SLC35E2B, LYPD6B, ADCY9, SGK3, GDAP1, TMEM44, PHACTR3, ZNF800, PCSK5, PHF21A,
MIDN, ID3, FASN, DENND10, GNA12, SCNN1A, NHSL3, TMEM205, CCDC159, ARNT, WBP2, CLIC4, IRS2, XKR7, ZNF777, DGKQ, BAX, GNAI1, DOCK5, CCND3, ZFP1, MAN2A2, AGO4, KLF3, CAPZB,
UBE2E1, AHNAK2, GALM, TRAPPC6B, PNN, RNF130, MAP4K2, TSC22D4, NYAP1, LPIN2, AFG3L2, IRX5, CRNDE, AP3S1, MAP3K14, RIPPLY3, BCL3, NOLC1, VILL, DOK4, RAB29, DENND11, SSBP3, SS18L1, RUNDC3A,
PSMA7, PYURF, PIGY, KISS1R, HERC3, OSBPL2, RIMBP3C, GBE1, PDXDC1, MEIG1, VPS37D, ZNF197, UBALD2, SLC25A45, FRMD8, EZH2, SOX4, NANOS3, ZNF384, PKNOX1, KLHL36, ZBTB42, AKT1, FBXO33, ST3GAL2,
NDRG1, MEIOSIN, HSPB7, CDC25B, CAVIN1, B4GALT2, ATP6V0B, USF3, PPM1F, RDH12, MAP2K3, GNPNAT1, ZFYVE28, PATL1, BTBD9, NMI, DNAJB6, SSBP2, SLC18A1, MOB1B, DRAP1, C11orf68, USP30, SVOP, JMJD1C

Factor: SMARCC2 (SWI/SNF related BAF chromatin remodeling complex subunit C2)
